Disease: psoriasis 15
Species: Saccharomyces cerevisiae S288C
Database: Alliance of Genome Resources disease annotations
Description: A psoriasis characterized by pustular psoriasis that has material basis in heterozygous mutation in the AP1S3 gene on chromosome 2q36.1.
Identifier: DOID:0111281
Synonyms: AP1S3-RELATED CONDITION; PSORS15
Parent terms: is a psoriasis
Evidence codes: IEA electronic annotation

Associated genes (1):
- APS1 (Aps1p): implicated via orthology, IEA based on AP1S3 (Hsa)
